# positive regulation of dendritic spine morphogenesis

Organism: Homo sapiens
Source: Gene Ontology annotations
Aspect: biological process
Evidence codes: IEA electronic annotation; ISS sequence or structural similarity

Any process that increases the rate, frequency, or extent of dendritic spine morphogenesis, the process in which the anatomical structures of a dendritic spine are generated and organized. A dendritic spine is a protrusion from a dendrite and a specialized subcellular compartment involved in synaptic transmission.

Genes annotated directly (5):
- RELN (reelin): involved in, ISS; ISS (occurs in hippocampal neuron); IEA
- DHX36 (DEAH-box helicase 36): involved in, ISS; IEA
- GPRASP3 (G protein-coupled receptor associated sorting protein family member 3): involved in, ISS (occurs in cerebral cortex; occurs in Ammon's horn); IEA
- CUX2 (cut like homeobox 2): involved in, ISS (occurs in cortical layer II; occurs in cortical layer III); IEA
- CAPRIN1 (cell cycle associated protein 1): involved in, ISS; IEA

Genes annotated directly: involved in, IEA (7):
EPHB2, EEF2K, MAPRE3, BAIAP2, STAU2, PAFAH1B1, SLC30A1

Genes annotated directly: involved in, ISS (6):
- CAMK2B (calcium/calmodulin dependent protein kinase II beta)
- CAPRIN2 (caprin family member 2)
- DBN1 (drebrin 1)
- IL1RAPL1 (interleukin 1 receptor accessory protein like 1)
- LRP8 (LDL receptor related protein 8)
- PTPRD (protein tyrosine phosphatase receptor type D)

Identifier: GO:0061003
Parent terms: is a positive regulation of neuron projection development; is a positive regulation of dendrite morphogenesis; is a positive regulation of dendritic spine development; is a regulation of dendritic spine morphogenesis
Regulates: positively regulates dendritic spine morphogenesis
